# Stem cell, Skin

Organism: Mus musculus
Source: CellMarker 2.0
Tissue: Skin
Condition: normal

Marker genes (5):
- Krt15 (keratin 15): experiment (PMID 34108685)
- Krt7 (keratin 7): experiment (PMID 33798492)
- Lhx2 (LIM homeobox protein 2): experiment (PMID 34108685)
- Nfatc1 (nuclear factor of activated T cells, cytoplasmic, calcineurin dependent 1): experiment (PMID 34108685)
- Sox9 (SRY (sex determining region Y)-box 9): experiment (PMID 34108685)

Cell Ontology: CL:0000034
Papers: Bacteria induce skin regeneration via IL-1β signaling. Cell host & microbe 2021 (PMID 33798492) | Tracing the origin of hair follicle stem cells. Nature 2021 (PMID 34108685)
